Organism: Caenorhabditis elegans
Source: Alliance of Genome Resources curated wild-type expression

Genes expressed here (9):
- cdh-3 (Cadherin-3): (Nematoda Life Stage, in situ reporter) PMID:9012534
- ceh-16 (Homeobox protein engrailed-like ceh-16): (Nematoda Life Stage, in situ reporter) PMID:15659483
- egl-18 (Putative transcription factor egl-18): (Nematoda Life Stage, in situ reporter) PMID:23633508
- hbl-1 (C2H2-type domain-containing protein;Hunchback-like protein): (Nematoda Life Stage, in situ reporter) PMID:9917360; (Nematoda Life Stage, in situ reporter) PMID:12737800
- lin-22 (Helix-loop-helix protein lin-22): (L2 larva Ce, RNA in situ) PMID:29108019
- lon-3 (Cuticle collagen lon-3): (Nematoda Life Stage, in situ reporter) PMID:12019225
- nhr-168 (Nuclear Hormone Receptor family): (Nematoda Life Stage, in situ reporter) PMID:11997343
- peb-1 (FLYWCH-type zinc finger-containing protein peb-1): (Nematoda Life Stage, immunohistochemistry) PMID:15581870
- rnt-1 (Runt-related transcription factor rnt-1): (Nematoda Life Stage, in situ reporter) PMID:16236764

Structure: H0R
Seam hypodermal cell
Identifier: WBbt:0004777
Parent terms: is a seam cell; is a embryonic cell
